Anophthalmia or microphthalmia retinal dystrophy and/or myopia associated with brain anomalies
Homo sapiens, Enrichr library Rare Diseases GeneRIF Gene Lists

Set type: genes associated with a disease
Resource: https://www.ncbi.nlm.nih.gov/gene/about-generif

Genes (60):
COL4A1, NAA10, SCLT1, CRYGC, ROBO3, HTRA1, LAMA1, KMT2D, FRAS1, TMX3, CYP1B1, FZD5, PTCH1, TBC1D32, KDM6A, TFAP2A, FOXD3, PRSS56, MIR204, RBP4, PAX6, BEST1, FOXE3, SKI, RAX,
FRZB, SALL4, PORCN, SOX2, VSX2, SMOC1, STRA6, OTX2, VAX1, BMP4, MITF, TENM3, GLI2, SIX6, FNBP4, ALDH1A3, LAMA5, FREM1, MAB21L2, RARB, GDF6, ADAMTSL1, NDP, HCCS, LHX2,
SLC37A4, MFRP, BCOR, HMX1, GJA8, JMJD6, OLFM2, CRB1, SOX9, FOXC1
